# Corpus_cavernosum

Organism: Homo sapiens
Source: Enrichr library Jensen TISSUES
Set type: genes or proteins expressed in a tissue or cell type
Resource: http://tissues.jensenlab.org/

Genes (17):
ALDH7A1, ROCK1, PRKG1, KCNMA1, PDE5A, HMOX2, PDE1B, DDX52, RBMS1, PDE4A, ROCK2, TRIM17, ANGPT1, RHOA, EDN1, PDE1A, NOS1
